Organism: Homo sapiens
Source: Enrichr library DisGeNET
Set type: genes associated with a disease
Resource: https://www.disgenet.org

Genes (21):
- CYP17A1 (cytochrome P450 family 17 subfamily A member 1)
- POMC (proopiomelanocortin)
- CYP11B2 (cytochrome P450 family 11 subfamily B member 2)
- NR3C2 (nuclear receptor subfamily 3 group C member 2)
- SCNN1B (sodium channel epithelial 1 subunit beta)
- DACH1 (dachshund family transcription factor 1)
- SLC30A10 (solute carrier family 30 member 10)
- AIRE (autoimmune regulator)
- HSD3B2 (hydroxy-delta-5-steroid dehydrogenase, 3 beta- and steroid delta-isomerase 2)
- REN (renin)
- CYP11B1 (cytochrome P450 family 11 subfamily B member 1)
- HSD11B2 (hydroxysteroid 11-beta dehydrogenase 2)
- SCNN1G (sodium channel epithelial 1 subunit gamma)
- CYP11A1 (cytochrome P450 family 11 subfamily A member 1)
- NR3C1 (nuclear receptor subfamily 3 group C member 1)
- SLC30A8 (solute carrier family 30 member 8)
- TPO (thyroid peroxidase)
- AAAS (aladin WD repeat nucleoporin)
- CYP21A2 (cytochrome P450 family 21 subfamily A member 2)
- MC2R (melanocortin 2 receptor)
- NR0B1 (nuclear receptor subfamily 0 group B member 1)

Set: Hypoaldosteronism
